Organism: Homo sapiens
Source: UniBind robust binding sites (part 4 of 5)
Method: ChIP-seq peaks with a well-placed motif match, within 1000 bases of a transcription start site; from most of the collection's experiments

Genes with a site, most supported first, continued:
ENSG00000289592, CHST3, ASCC1, ANAPC16, DDIT4, DDIT4-AS1, MRPS16, ENSG00000227540, ANXA7, PPP3CB, PPP3CB-AS1, USP54, AC073389.1, SYNPO2L-AS1, POFUT4, ENSG00000279689, ZSWIM8, NDST2, ENSG00000272916, CAMK2G, VCL, ZNF503, ZNF503-AS2, AL731568.1, AL731575.1,
RN7SL284P, AC010163.2, ZCCHC24, ANXA11, RPS12P2, MAT1A, TSPAN14, ENSG00000236606, WAPL, WAPL-DT, OPN4, ENSG00000289258, AGAP11, BMS1P3, AL157893.2, LINC00863, MINPP1, ENSG00000286445, IFIT3, PANK1-AS1, RPP30, HECTD2, PPP1R3C, CPEB3, MARCHF5,
IDE, KIF11, EXOC6, SLC35G1, ENSG00000228460, CCNJ, PIK3AP1, FRAT1, ZFYVE27, GOT1, GOT1-DT, BLOC1S2, OLMALINC, ENSG00000289301, SEMA4G, AL133215.1, KAZALD1, LINC02681, RNU2-43P, POLL, DPCD, ARMH3, GBF1, PSD, CUEDC2,
C10orf95-AS1, ACTR1A, ENSG00000213061, PTGES3P4, BORCS7, ENSG00000270316, AL358790.1, NT5C2, PCGF6, AL121929.2, ENSG00000289972, SFR1, CFAP43, GSTO1, CFAP58, CFAP58-DT, LOC105378482, DUSP5, RBM20, ENSG00000225292, NHLRC2, DCLRE1A, CCDC186, MIR2110, TDRD1,
AL391988.1, ENSG00000232823, HTRA1, HMX3, FAM53B, EEF1AKMT2, ENSG00000258539, MIR4296, MKI67, AL355531.1, GLRX3, LINC01164, BNIP3, JAKMIP3, ENSG00000235010, ENSG00000234311, ENSG00000232903, LINC01168, AL592071.1, TUBGCP2, BET1L, RIC8A, ENSG00000289568, PGGHG, AC136475.3,
IFITM2, ENSG00000288681, IFITM3, AC136475.5, SIGIRR, AC137894.1, HRAS, RASSF7, LMNTD2, IRF7, DEAF1, EPS8L2, AP006621.4, PNPLA2, MUC5B, DUSP8, KRTAP5-2, CDKN1C, SLC67A1, RHOG, STIM1, STIM1-AS1, AC090587.2, MIR4687, OR52M2P,
OR52M1, OR51T1, OR52E2, OR52E3P, ENSG00000285498, ENSG00000290653, FHIP1B, CNGA4, TAF10, ZNF215, AC087280.2, RNU6-943P, TRIM66, RPL27A, SNORA3A, AP006259.1, ZNF143, ZNF143-AS1, ENSG00000289518, SBF2-AS1, ADM, RNF141, IRAG1-AS1, CTR9, BTBD10,
AC021269.3, RRAS2, COPB1, CYP2R1, RN7SL188P, SERGEF, MRGPRX3, UEVLD, AC103974.2, ZDHHC13, E2F8, AC107886.1, FANCF, AC006299.1, LIN7C, BDNF-AS, ARL14EP, ARL14EP-DT, DNAJC24, DCDC1, LOC124902847, ENSG00000254537, C11orf91, CD59, LMO2,
CAPRIN1, SLC1A2, LDLRAD3, TTC17, AC087276.2, C11orf96, EXT2, CD82, MDK, CHRM4, ACP2, PSMC3, YPEL5P2, ENSG00000254518, SEPTIN7P11, CNOT12, AP000781.1, SSRP1, UBE2L6, YPEL4, LPXN, FAM111A, FAM111A-DT, LOC100422399, DTX4,
ENSG00000254799, LINC02739, OSBP, MRPL16, MS4A3, PTGDR2, TMEM109, TMEM109-DT, CD5, VWCE, CPSF7, SDHAF2, ENSG00000256591, TMEM258, FEN1, MIR611, MIR1908, MIR6746, EEF1DP8, EEF1G, ENSG00000289562, TUT1, ENSG00000255508, MTA2, ROM1,
EML3, LBHD1, UQCC3, POLR2G, TMEM223, MIR6514, SNHG1, SNORD25, SNORD27, SNORD26, CHRM1, ENSG00000285388, PLAAT4, PLAAT3, RCOR2, OTUB1, FERMT3, TRPT1, NUDT22, PLCB3, RPS6KA4, NRXN2, SF1, ENSG00000269038, MIR194-2HG,
SNX15, SAC3D1, SPDYC, POLA2, ENSG00000285816, AP000944.6, LOC105369344, SLC25A45, ENSG00000289259, MALAT1, SCYL1, FAM89B, EHBP1L1, ENSG00000289339, ENSG00000290026, PCNX3, RELA, RELA-DT, RNASEH2C, EFEMP2, FIBP, TSGA10IP, SART1, BANF1, EIF1AD,
SF3B2, KLC2, LOC124902694, AP001107.4, YIF1A, B4GAT1, B4GAT1-DT, NPAS4, BBS1, RBM4, SPTBN2, SYT12, KDM2A, CORO1B, AIP, NDUFS8, GLTC1, TESMIN, MRGPRF-AS1, MIR3164, FADD, NADSYN1, KRTAP5-10, AP000867.5, KRTAP5-11,
ENSG00000255672, PDE2A-AS1, AP002761.4, POLD3, ENSG00000279353, SPCS2, XRRA1, NEU3, GDPD5, MOGAT2, CAPN5, CLNS1A, NDUFC2, NDUFC2-KCTD14, USP35, KCTD21, MIR4300HG, PRCP, DDIAS, CCDC90B, ENSG00000255234, ENSG00000254897, TMEM126A, CREBZF, CCDC83,
ENSG00000279742, EED, ENSG00000288809, TMEM135, CHORDC1, ENSG00000280367, ENSG00000261645, AP003718.1, SRP14P2, CEP295, MED17, IZUMO1R, CCDC82, JRKL, RNA5SP347, CNTN5, PGR, ENSG00000282728, YAP1, YAP1-DT, TMEM123-DT, DCUN1D5, CARD18, RNU4-55P, AP000813.1,
CUL5, AP003307.1, POGLUT3, FDX1, SIK2, RN7SKP273, PPP2R1B, ALG9, PIH1D2, NKAPD1, ZW10, ENSG00000255710, RBM7, C11orf71, ENSG00000255663, CADM1, ENSG00000235910, PCSK7, RNF214, CEP164, AP000892.1, IL10RA, JAML, KMT2A, AP001267.2,
TMEM25, TTC36-AS1, ARCN1, RPS25, TRAPPC4, ENSG00000283704, HYOU1, HMBS, H2AX, CBL, ENSG00000263873, ARHGEF12, AP002762.3, AP000926.2, OR8F1P, FYRD1, ROBO3, PKNOX2-AS1, HYLS1, CDON, FOXRED1, SRPRA, TIRAP, DCPS, TIRAP-AS1,
LOC101929538, PRDM10, PRDM10-DT, ZBTB44-DT, ZBTB44, ACAD8, THYN1, SLC6A12, CCDC77, NINJ2-AS1, WNK1, LINC00942, FBXL14, CACNA2D4, FKBP4, ENSG00000256030, ENSG00000236908, ENSG00000250770, PARP11, ENSG00000272921, ENSG00000255983, PLEKHG6, SCNN1A, TAPBPL, CD27-AS1,
CHD4, ENSG00000285238, P3H3, USP5, ATN1, CLSTN3, RBP5, AC018653.3, PEX5, AC018653.1, LOC100419928, SLC2A3, AC092111.1, A2ML1, CLEC2B, ENSG00000290036, KLRK1-AS1, ENSG00000277705, LRP6, BORCS5, LOH12CR2, CREBL2, GPR19, GPRC5A, EMP1,
RNA5SP353, AC007527.2, PLBD1, WBP11, C12orf60, STRAP, EPS8, ENSG00000205754, ELOCP31, ETNK1, ETNK1-DT, SOX5, PPFIBP1, ENSG00000291250, SINHCAF, DENND5B, DENND5B-AS1, AMN1, AMN1-AS1, RNU6-1069P, ENSG00000242314, RESF1, ENSG00000255760, FGD4, SYT10,
ALG10, CNTN1, ZCRB1, ENSG00000273015, ARID2, ENSG00000289229, HDAC7, PFKM, ZNF641, AC090115.1, KANSL2, CACNB3, RND1, FKBP11, ARF3, ENSG00000272822, WNT10B, WNT1, DDN-AS1, LMBR1L, TUBA1C, ENSG00000258101, AC125611.3, TROAP, TMBIM6,
LINC02395, AQP6, ASIC1, LIMA1, FAM186A, CSRNP2, TFCP2, POU6F1, SMAGP, ACVR1B, KRT85, ENSG00000257389, TNS2, MYG1, MYG1-AS1, SP1, PRR13, ENSG00000257379, HOXC5, MIR615, LINC03234, HNRNPA1, ENSG00000289154, ENSG00000289854, PDE1B,
GDF11, PYM1, IKZF4, PA2G4, ZC3H10, MYL6B, SLC39A5, ANKRD52, COQ10A, NACA, LRP1, MBD6, DDIT3, ARHGEF25, CYP27B1, ENSG00000257953, LRIG3, LRIG3-DT, SRGAP1, LEMD3, LOC124902953, HMGA2, CAND1, CPSF6, YEATS4,
AC092881.2, KCNMB4, ZFC3H1, THAP2, TPH2, AC090109.1, LOC100128674, CAPS2, PHLDA1, ENSG00000257839, RN7SKP172, ZDHHC17, E2F7, ENSG00000258048, PAWR, PPP1R12A, PPP1R12A-AS1, TMTC3, CEP290, CCER1, MIR7844, METAP2, SNRPF, SNRPF-DT, AMDHD1,
CCDC38, HAL, ENSG00000257878, CFAP54, TMPO, TMPO-AS1, SLC25A3, APAF1, DRAM1, ENSG00000258288, NUP37, LINC00485, PAH, AC068643.1, AC025265.3, ENSG00000199415, NFYB, TXNRD1, CHST11, NOPCHAP1, RFX4, MTERF2, ABTB3, AC007540.1, WSCD2,
ISCU, SELPLG, RNU7-169P, ACACB, FAM222A-AS1, C12orf76, BRAP, ACAD10, ALDH2, AC004551.1, SLC8B1, PLBD2, ENSG00000257359, ENSG00000257476, AC009803.2, LINC00173, FBXO21, RFC5, CIT, GCN1, RPLP0, PXN-AS1, RNF10, LOC128071547, CABP1-DT,
UNC119B, HNF1A, ENSG00000279001, KDM2B, SETD1B, LINC01089, LOC128125816, ZCCHC8, AC127002.2, DENR, AC027290.1, ENSG00000280138, ARL6IP4, SBNO1, MIR8072, KMT5A, RILPL2, DDX55, CCDC92, ZNF664, ENSG00000274874, NCOR2, BRI3BP, AACS, LINC00943,
ENSG00000249345, ENSG00000288523, ENSG00000279475, ENSG00000256643, ENSG00000279180, TMEM132D-AS1, AC130404.1, ENSG00000256906, RIMBP2, ENSG00000256151, AC092850.2, ENSG00000230294, ENSG00000279480, ENSG00000256943, AC148477.2, ENSG00000255916, FBRSL1, PXMP2, POLE, ENSG00000256632, PGAM5, ANKLE2, ZNF605, LOC124903064, RNU6-717P,
ENSG00000284679, ENSG00000226361, RNA5SP24, MPHOSPH8, ZMYM2, LATS2, ENSG00000180172, SAP18, LOC124900339, ENSG00000289133, MICU2, TNFRSF19, MTMR6, MTIF3, ENSG00000289827, LNX2, ENSG00000186184, KATNAL1, LINC00426, ENSG00000289302, ENSG00000224117, N4BP2L1, ENSG00000234535, AL139383.1, RFC3,
ENSG00000280431, RFXAP, ALG5, EXOSC8, PROSER1, NHLRC3, ENSG00000215483, SLC25A15, RGCC, VWA8, VWA8-AS1, FAM216B, COG3, ZC3H13, CPB2-AS1, LCP1, RB1, RB1-DT, AL161421.1, CAB39L, SETDB2, PHF11, ARL11, EBPL, SPRYD7,
ENSG00000250299, ENSG00000273784, TDRD3, LINC00355, SCEL-AS1, ENSG00000225427, MIR17HG, MIR20A, MIR18A, MIR19A, MIR19B1, MIR17, MIR548AS, GPC6, AL354811.1, ENSG00000289878, TGDS, DZIP1, UGGT2, MBNL2, RAP2A, CLYBL, TMTC4, ENSG00000289594, AL359745.1,
ABHD13, LIG4, MYO16, IRS2, RAB20, AL442128.2, TUBGCP3, ATP11A, MCF2L, F7, PCID2, LINC00552, NDRG2, AL161668.4, HNRNPC, SALL2, OR4E2, OXA1L, OXA1L-DT, AJUBA, ENSG00000258457, ENSG00000259132, ENSG00000280129, C14orf93, CDH24,
AP1G2, DHRS2, CARMIL3, PSME1, TM9SF1, ENSG00000288820, NFATC4, CTSG, LINC01551, ENSG00000257126, AL158058.2, AL133372.2, G2E3, HECTD1, ARHGAP5, ENSG00000258655, SNX6, PSMA6, AL133163.2, RN7SKP21, SLC25A21, SLC25A21-AS1, MIPOL1, FOXA1, FKBP3,
FANCM, POLE2, RN7SL3, ENSG00000289531, SOS2, TMX1, FRMD6, ENSG00000258537, DDHD1, DDHD1-DT, AL163953.1, BMP4, CDKN3, ENSG00000285774, MAPK1IP1L, DLGAP5, ENSG00000258776, ACTR10, ARID4A, PSMA3-AS1, DHRS7, PRKCH, PRKCH-AS1, HIF1A-AS3, RHOJ,
SPTB, FUT8, ENSG00000276116, PALS1, VTI1B, RAD51B, RN7SL108P, ACTN1, ACTN1-DT, DCAF5, EXD2, SRSF5, COX16, SIPA1L1, DPF3, RBM25, ENSG00000258813, PSEN1, AC005280.1, RIOX1, PNMA1, LTBP2, YLPM1, EIF2B2, AL049780.1,
NEK9, AL049780.2, FOS, JDP2, TGFB3, IFT43, ESRRB, VASH1, POMT2, GSTZ1, ALKBH1, SLIRP, CEP128, AL135746.1, GALC, ENSG00000258826, HISLA, ENSG00000258544, ENSG00000275198, ENSG00000258446, CCDC88C-DT, OTUB2, AL049839.3, DICER1, DICER1-AS1,
SYNE3, SYNE3-AS1, AL133467.2, TCL1B, AL355102.1, ENSG00000258793, AL158800.1, ENSG00000258511, AL132819.1, SETD3, CCNK, CCDC85C, AL160313.1, SLC25A29, MIR345, ENSG00000289278, MEG3, MIR770, MIR656, ENSG00000223403, ENSG00000289862, RCOR1, EXOC3L4, BAG5, COA8,
ENSG00000256500, ZFYVE21, XRCC3, ATP5MJ, AL512357.1, RNU6-684P, TMEM179, LINC02280, MIR4710, SIVA1, AKT1, ZBTB42, JAG2, PACS2, ENSG00000279495, CRIP2, ENSG00000253755, IGHM, IGHVIII-2-1, IGHV3-16, IGHVIII-16-1, IGHVIII-26-1, IGHV3-35, ENSG00000259425, ENSG00000291163,
CYFIP1, SNORD108, SNORD116-1, ENSG00000224078, SNORD116-2, SNORD115-16, SNORD115-23, SNORD115-27, SNORD115-30, SNORD115-31, SNORD115-36, SNORD115-40, UBE3A, ATP10A, AC090696.1, ENSG00000271616, ENSG00000291258, NSMCE3, WHAMMP4, ENSG00000289083, ENSG00000289397, ARHGAP11B-DT, ARHGAP11B, MTMR10, ENSG00000259720,
CHRNA7, ARHGAP11A, ENSG00000262728, ARHGAP11A-SCG5, TSLIG3B, EIF2AK4, SRP14, SRP14-DT, BMF, INAFM2, DISP2, ENSG00000289148, AC013356.2, CHST14, RPUSD2, RMDN3, DNAJC17, ZFYVE19, ENSG00000251161, DLL4, CHAC1, ITPKA, RPAP1, LOC105370791, MGA,
JMJD7-PLA2G4B, JMJD7, AC020659.2, EHD4, PLA2G4E-AS1, HAUS2, LRRC57, ENSG00000285942, TTBK2, MAPDA, LCMT2, PDIA3, CATSPER2P1, MFAP1, CTDSPL2, ENSG00000259595, MIR4713HG, DMXL2, RSL24D1, PIGB, PIGBOS1, CCPG1, PIERCE2, PRTG, RFX7,
LINC03065, TCF12, ENSG00000285253, TCF12-DT, AC025271.3, POLR2M, ALDH1A2, LIPC, ENSG00000259353, ENSG00000259738, RNF111, BNIP2, ENSG00000259238, ANXA2, C2CD4A, TPM1, ENSG00000259498, APH1B, USP3-AS1, HERC1, CIAO2A, SLC51B, PDCD7, CILP, PARP16,
SNORA24B, IGDCC4, AC011939.2, DENND4A, RAB11A, DIS3L, DIS3L-AS1, MAP2K1, ZWILCH, RPL4, SMAD6, SMAD3, ENSG00000259347, SMAD3-AS1, AAGAB, IQCH, ENSG00000245750, MIR629, CELF6, ENSG00000273025, ENSG00000259691, UBL7, UBL7-DT, ENSG00000275527, MPI,
FAM219B, COX5A, PRMT2IP, SIN3A, SNX33, LOC101929408, FBXO22, ISL2, RCN2, HMG20A, PEAK1, ENSG00000290667, PSMA4, CHRNA5, MORF4L1, MTHFS, AC015871.7, ST20-MTHFS, ENSG00000288604, ENSG00000258010, MESD, TLNRD1, ENSG00000277782, IL16, AP3B2,
RN7SL417P, ENSG00000259570, UBE2Q2P12, LOC102724135, WDR73, ZNF592, ENSG00000286505, DET1, ENSG00000173867, ABHD2, AC013565.3, RNU7-195P, MIR9-3HG, AC133637.2, RHCG, WDR93, PEX11A, ZNF710, AC087284.1, SEMA4B, BLM, CRTC3-AS1, MAN2A2, HDDC3, PRC1,
ENSG00000258665, ENSG00000258527, ENSG00000272888, ENSG00000288872, CHD2, MIR3175, NR2F2-AS1, AC087477.5, LINC02251, IGF1R, TTC23, LRRC28, ENSG00000259257, ASB7, ENSG00000259755, CHSY1, PCSK6, PCSK6-AS1, AC090164.2, POLR3K, SNRNP25, HBZP1, FAM234A, ENSG00000286901, CAPN15,
ENSG00000277142, MIR3176, WDR90, ENSG00000228201, JMJD8, WDR24, Z92544.2, FBXL16, CIAO3, LMF1, SSTR5, SSTR5-AS1, UBE2I, AC120498.9, TELO2, TMEM204, MAPK8IP3, MIR3177, IGFALS, MEIOB, SNORA64, GFER, SYNGR3, AC005606.2, TRAF7,
SNORD60, SNHG19, ENSG00000281010, BRICD5, AC009065.7, E4F1, ATP6V0C, ENSG00000259784, PDPK1, ELOB, AC092117.1, FLYWCH2, PKMYT1, TNFRSF12A, MMP25, IL32, RNU1-125P, LOC124903629, OR1F1, LINC00921, ENSG00000290183, AC025283.2, NAA60, ENSG00000263212, CREBBP,
LOC105371062, TFAP4, ENSG00000288935, GLIS2, ENSG00000275515, CDIP1, UBALD1, NUDT16L1, SEPTIN12, SMIM22, C16orf89, ENSG00000270440, RBFOX1, ENSG00000279357, ENSG00000283221, CLEC16A, SNN, GSPT1, CPPED1, MIR193B, MIR193BHG, PARN, PKD1P6, AC126763.1, MIR3180-4,
ABCC1, NOMO2, ENSG00000260430, ITPRIPL2, ENSG00000261427, CCP110, LYRM1, LOC107984888, DNAH3, METTL9, ENSG00000260395, SMG1P1, RRN3P3, ENSG00000291060, OTOAP1, COG7, LOC124903667, NDUFAB1, LOC124900377, SLC5A11, ARHGAP17, ENSG00000260714, LCMT1, LCMT1-AS1, LINC02191,
NSMCE1, NSMCE1-DT, RNY1P10, SGF29, AC020765.2, NFATC2IP, ENSG00000291188, LOC101928188, ENSG00000198106, ENSG00000289029, CDIPT, CDIPTOSP, AC120114.2, TAOK2, DOC2A, LOC112694756, ALDOA, AC093512.1, PPP4C, CD2BP2, ENSG00000260219, MYL11, ZNF747-DT, ZNF764, ZNF785,
AC093249.2, RNF40, CFAP119, FBXL19, FBXL19-AS1, ENSG00000280160, AC093520.1, COX6A2, AC026471.5, ZNF843, RUSF1, RUSF1-DT, ENSG00000261461, ENSG00000260746, ENSG00000260909, SIAH1, AC023813.4, MRPS21P7, ZNF423, ADCY7, NOD2, LINC02128, RBL2, RPGRIP1L, FTO,
ENSG00000245694, ENSG00000261439, AC009102.1, AC009102.4, OGFOD1, NUDT21, NUP93, NUP93-DT, ENSG00000260828, ADGRG1, USB1, ZNF319, MMP15, CNOT1, AC009110.1, CIAO2B, CES2, PHAF1, B3GNT9, FBXL8, HSF4, NOL3, MATCAP1, CTCF, AC027682.4,
ENKD1, C16orf86, TSNAXIP1, RANBP10, NRN1L, SLC12A4, AC020978.4, PLA2G15, ENSG00000261395, SNTB2, PDF, CYB5B, NFAT5, MIR1538, ENSG00000260537, MTSS2, ENSG00000262008, ZNF23, ENSG00000247324, TAT-AS1, PHLPP2, AC009097.4, SNORD71, ZNF821, ENSG00000242176,
LINC01572, RFWD3, TMPOP2, MLKL, ZNRF1, LDHD, CTRB2, TMEM170A, ENSG00000261717, MON1B, NUDT7, WWOX, AC092332.1, C16orf46, ENSG00000245059, GAN, ENSG00000289067, AC099524.1, ENSG00000289733, ENSG00000197943, HSD17B2, HSBP1, CDH13-AS2, ENSG00000288849, OSGIN1,
MBTPS1, ENSG00000260018, HSDL1, DNAAF1, AC010551.3, KIAA0513, ENSG00000289551, GSE1, AC018695.9, ENSG00000279907, AC092723.5, AC092327.2, LINC00917, MTHFSD, FLJ30679, AC009154.1, C16orf95, C16orf95-DT, AC105429.1, ZCCHC14-DT, AC126696.1, BANP, LOC105371401, MIR5189, IL17C,
CYBA, MVD, SNAI3-AS1, SNAI3, LOC101927793, CBFA2T3, LINC00304, ANKRD11-AS2, LOC128462377, ENSG00000287351, VPS9D1, ZNF276, SPIRE2, ENSG00000198211, AC092143.2, DEF8, CENPBD1P, AFG3L1P, DOC2B, LIAT1, LOC105371430, CRK, OVCA2, AC090617.10, SMG6,
SRR, METTL16, RAP1GAP2, EMC6, TAX1BP3, AC116914.1, P2RX1, ZZEF1, CYB5D2, AC118754.2, TM4SF5, RNF167, SLC25A11, ENSG00000262678, KIF1C, INCA1, ZNF232, ZNF232-AS1, USP6, ZNF594, ZNF594-DT, DERL2, MIS12, TXNDC17, KIAA0753,
LOC122526780, MED31, C17orf100, AC040977.1, BACC1, ASGR2, ASGR1, GPS2, FGF11, CHRNB1, SENP3, SNORA48, ATP1B2, KDM6B, ALOXE3, ENSG00000288993, AURKB, LINC00324, KRABD2, AC135178.4, MYH13, DNAH9, HS3ST3B1, MGC12916, ENSG00000230647,
PMP22, TBC1D26, ADORA2B, NCOR1, CENPV, UBB, USP32P1, ENSG00000225442, LOC644909, MIR33B, AC087164.1, SHMT1, TBC1D28, SACK1G, ENSG00000262074, ALDH3A2, ENSG00000230607, ENSG00000266009, ENSG00000289453, MAP2K3, KCNJ12, RPL21P120, ENSG00000260157, NCOR1P2, UBBP4,
TBC1D3P5, ENSG00000263788, AC061975.4, PIGS, SPAG5, ENSG00000227543, SUPT6H, SDF2, RPL23A, SNORD42B, TLCD1, NEK8, TRAF4, AC010761.2, MIR451B, MIR451A, FLOT2, AC024267.6, PHF12, MYO18A, TP53I13, ENSG00000290082, CRLF3, RN7SL138P, SUZ12,
ENSG00000280020, ZNF207, MIR632, CCT6B, ZNF830, RFFL, ENSG00000267321, PEX12, AC243829.1, TBC1D3F, GGNBP2, ENSG00000289110, AC243571.2, DDX52, NPEPPSP1, SRCIN1, MIR4734, AC006449.6, ENSG00000279119, PCGF2, CWC25, MIR4727, LASP1, CDK12, ERBB2,
GRB7, ORMDL3, GSDMA, PSMD3, RAPGEFL1, WIPF2, TOP2A, SMARCE1, AC073508.3, KRTAP1-3, ENSG00000248807, KRT13, KRT42P, ENSG00000278954, EIF1, GAST, P3H4, FKBP10, CNP, NKIRAS2, DNAJC7, ZNF385C, DHX58, KAT2A, RAB5C,
ENSG00000267261, ENSG00000267658, GHDC, STAT5A, CAVIN1, ENSG00000267185, HSD17B1, COASY, TUBG1, RETREG3, CNTNAP1, CCR10, CNTD1, COA3, G6PC1, BRCA1, NBR1, ENSG00000267002, ENSG00000279602, LINC00910, RNU2-4P, ENSG00000288909, MPP3, SLC25A39, LOC124904009,
GRN, GPATCH8, KANSL1, KANSL1-AS1, ENSG00000291018, ENSG00000289729, CDC27, AC068234.3, EFCAB13, ENSG00000263293, NPEPPS, KPNB1-DT, TBKBP1, SCRN2, SP6, ENSG00000263798, AC018521.2, NFE2L1, NFE2L1-DT, CBX1, SNX11, LOC124904151, HOXB7, HOXB9, ZNF652,
ZNF652-AS1, SPOP, SLC35B1, AC015795.1, LINC02071, AC005823.1, ENSG00000267452, ENSG00000263096, AC090618.1, DGKE, C17orf67, TRIM25, AC015912.3, MSI2, MKS1, LPO, LOC105371841, MIR142HG, RNF43, LOC124904154, RAD51C, TEX14, IGBP1C, SMG8, RNU6-450P,
RNFT1, RNFT1-DT, TBC1D3P1-DHX40P1, LOC105371848, HEATR6, ENSG00000267416, LOC100996660, AC025048.7, PPM1D, TBC1D3P2, ACE, KCNH6, DCAF7, ENSG00000288894, EEF1DP7, PRR29, PRR29-AS1, ENSG00000271779, CEP112, PSMD12, LOC101928045, LRRC37A16P, AC005332.4, ENSG00000290793, ARSG,
ENSG00000288605, COG1, DNAI2, CD300A, CD300C, ATP5PD, KCTD2, JPT1, MRPS7, GGA3, ENSG00000265342, LLGL2, MYO15B, ERLN, GALK1, H3-3B, UNK, MIR4738, UNC13D, AC087289.5, TRIM65, AC087289.2, MRPL38, CDK3, SRP68,
PRPSAP1, LOC105274304, MXRA7, AC005837.4, MFSD11, SRSF2, MIR636, AC016168.4, MGAT5B, AC111182.1, LOC112268198, LINC01987, ENSG00000279886, ENSG00000267737, SOCS3, SOCS3-DT, LOC124900399, ENSG00000267432, RN7SL454P, SCAT1, CYTH1, CANT1, C1QTNF1, AC021534.1, RBFOX3,
AC116025.2, LOC124904072, GAA, EIF4A3, ENSG00000279259, AC120024.1, ENSG00000280351, BAIAP2, SLC38A10, RENO1, ENSG00000289913, ACTG1, AC139149.1, ANAPC11, ALYREF, MAFG-AS1, DUS1L, SLC16A3, MIR6787, AC132872.1, LINC01970, CD7, TEX19, AC132938.1, NARF,
NARF-AS2, FN3K, AC024361.3, NDC80, METTL4, MYL12A, AP005329.3, MYL12B, MYL12-AS1, LINC00667, ENSG00000264575, AP001496.2, ZBTB14, RAB12, MTCL1, RALBP1, AP001180.2, CHMP1B, TUBB6, PRELID3A, CEP192, ENSG00000267656, ANKRD20A5P, CYP4F35P, ENSG00000283294,
ABHD3, RBBP8, AC090912.1, MIR4741, CABLES1, RIOK3, TTC39C, CHST9, DSC2, ENSG00000265888, RNU6-167P, ENSG00000289867, RMP24, ENSG00000278986, MOCOS, COSMOC, ENSG00000267088, SLC14A2, EPG5, HAUS1, ARK2N, HDHD2, C18orf32, AC100778.3, MIR1539,
AC012433.2, RNU1-46P, LINC01630, C18orf54, STARD6, AC012301.2, AC105105.3, LMAN1, ENSG00000267153, KDSR, KDSR-DT, HMSD, ENSG00000260747, CCDC102B, RTTN, LOC105372180, RPS2P6, ENSG00000278971, TIMM21, FBXO15, ENSG00000283452, AC123786.3, NFATC1, ENSG00000279637, AC139100.1,
SPMAP2, FSTL3, PRSS57, PRTN3, TMEM259, RNU6-2, CNN2, POLR2E, GPX4, STK11, CBARP, ENSG00000267778, CIRBP, CIRBP-AS1, RPS15P9, PWWP3A, ENSG00000279488, AC005329.3, APC2, C19orf25, RNU6-1223P, ADAT3, SCAMP4, IZUMO4, MOB3A,
LINGO3, AC092068.3, ZNF556, TLE2, TLE5, DOHH, TEKTIP1, ENSG00000266959, ENSG00000279590, TBXA2R, TJP3, NMRK2, DAPK3, MPND, ENSG00000267980, SH3GL1, CHAF1A, PLIN4, LRG1, ENSG00000267385, DPP9-AS1, TICAM1, UHRF1, SAFB2, SAFB,
FUT5, RANBP3, RANBP3-DT, CLPP, AC011491.3, GTF2F1, ENSG00000214347, MIR6790, SLC25A23, TUBB4A, TNFSF9, C3, GPR108, ENSG00000269680, ZNF557, MBD3L3, ARHGEF18, PEX11G, ZNF358, CTXN1, ENSG00000269139, MARCHF2, HNRNPM, ENSG00000279827, ZNF414,
ENSG00000267418, ZNF559, ZNF559-ZNF177, ENSG00000283108, ZNF426, ZNF426-DT, ZNF121, ZNF562, LOC124900430, UBL5, OLFM2, AC020931.1, MIR4322, YIPF2, TIMM29, ENSG00000267082, ANGPTL8, ENSG00000267174, SWSAP1, AC024575.1, ZNF653, ENSG00000267477, ECSIT, ENSG00000289985, ZNF700,
ENSG00000267179, ZNF433-AS1, ZNF844, ZNF443, ENSG00000268870, HOOK2, PRDX2, THSD8, RTBDN-AS1, RTBDN, FARSA, GADD45GIP1, STX10, ENSG00000267598, YJU2B, ZSWIM4, IL27RA, AC022098.2, C19orf67, ENSG00000141858, ASF1B, ADGRL1-AS1, ADGRL1, ENSG00000266913, AC008569.1,
NDUFB7, RAB8A, FAM32A, C19orf44, CALR3, USE1, OCEL1, BABAM1, ENSG00000269307, ABHD8, AC010319.5, PGLS, PGLS-DT, FCHO1, INSL3, MAST3, AC005759.1, MIR3188, MIR3189, SSBP4, KLHL26, RFXANK, BORCS8, ENSG00000280282, ZNF101,
ENSG00000266904, ZNF56P, BNIP3P47, ZNF90, ENSG00000269110, AC123912.4, ZNF43, ENSG00000269025, AC007795.1, UQCRFS1, UQCRFS1-DT, AC011474.3, AC008798.2, ENSG00000288072, RNA5SP471, DPY19L3, DPY19L3-DT, PDCD5, ENSG00000290058, TDRD12, AC008736.2, GPATCH1, ENSG00000289378, CEBPA, CEBPA-DT,
CEBPG, AC010485.1, LSM14A, GARRE1, GPI, ZNF792, ENSG00000221857, FXYD1, ENSG00000279619, FXYD5, HAMP, RBM42, LIN37, PROSER3, ARHGAP33, APLP1, NFKBID, ENSG00000280194, SDHAF1, ALKBH6, ENSG00000248101, LOC101927572, CAPNS1, ZNF790, ZNF585A,
ZNF527, C19orf33, CATSPERG, AC005625.1, RYR1, AC008982.2, PAK4, SYCN, ENSG00000268510, SAMD4B, ENSG00000288919, PLEKHG2, RPS16, DLL3, MAP3K10, SERTAD1, AC010271.2, SERTAD3, SERTAD3-AS1, LTBP4, COQ8B, B9D2, ENSG00000255730, PCAT19, GSK3A,
ENSG00000279539, ZNF575, XRCC1, PINLYP, L34079.3, ZNF227, ENSG00000267173, ZNF285, ENSG00000224366, PVR, TOMM40, ENSG00000267282, APOC1, RELB, KLC3, ERCC2, SIX5, MYPOP, NANOS2, LOC93429, CCDC8, PNMA8A, PRKD2, STRN4, FKRP,
AP2S1, NPAS1, ZC3H4, ENSG00000279861, NOP53, AC011466.1, ZNF114, ENSG00000268186, EMP3, SYNGR4, TMEM143, KDELR1, IZUMO1, BCAT2, PPP1R15A, NUCB1, NUCB1-AS1, AC026803.2, LHB, SAXO3, DKKL1, KASH5, LOC101928295, RCN3, PRRG2,
NOSIP, SCAF1, LOC105372435, KCNC3, AC008655.2, ENSG00000142539, SYT3, SHANK1, KLK15, KLK10, KLK13, ENSG00000268957, ZNF175, ENSG00000289967, AC018755.1, ENSG00000269388, SPACA6, ZNF432, AC011468.5, PPP2R1A, MIR6801, ZNF480, AC010320.3, ZNF808, LOC137778871,
ZNF600, ZNF320, ZNF888, ENSG00000269646, ZNF816, ZNF816-ZNF321P, AC010328.1, ZNF347, ZNF665, ZNF845, ZNF331, ENSG00000275210, ENSG00000235181, GP6, PPP1R12C, AC010327.8, TNNT1, PTPRH, PPP6R1, HSPBP1, RPL28, NAT14, SBK3, ZNF579, ZNF784,
CCDC106, ENSG00000279794, AC006116.9, ZNF542P, ZNF582, ZNF582-DT, ZNF835, ZIM2-AS1, PEG3, MIMT1, ZIM2, AURKC, ZNF548, ENSG00000269533, ZNF772, ENSG00000268163, ENSG00000268266, ZNF773, ZNF550, ZNF416, ZNF671, ZNF552, ZNF256, ZNF274, ZNF837,
RN7SL693P, AC012313.9, TRIM28, RN7SL525P, CHMP2A, ENSG00000269032, LOC100996637, ENSG00000223751, LINC01115, AC114808.1, AC093390.2, LOC105373390, AC019118.2, RPS7, LOC124907726, ENSG00000289136, ENSG00000232718, LINC00487, RSAD2, CMPK2, ITGB1BP1, CPSF3, ADAM17, ENSG00000271855, AC082651.4,
ENSG00000289033, LOC101929691, RPL6P4, ENSG00000230952, LOC105373429, GREB1, AC106875.2, TRIB2, AC009486.2, VSNL1, HS1BP3-IT1, LDAH, APOB, TDRD15, ENSG00000234207, RNU6-370P, SF3B6, FAM228B, NCOA1, ENSG00000218682, SLC35F6, MAPRE3, AGBL5, AGBL5-AS1, OST4,
CGREF1, EIF2B4, ZNF513, LOC105374378, RNA5SP89, PPP1CB, LOC100505774, LBH, GALNT14, ENSG00000213620, SLC30A6, SLC30A6-DT, RASGRP3, EIF2AK2, PRKD3, PRKD3-DT, CDC42EP3, RMDN2, DHX57, MORN2, MAP4K3, MAP4K3-DT, THUMPD2, EML4-AS1, SLC3A1,
SRBD1, RPL36AP14, EPAS1, AC016722.1, ENSG00000239332, EPCAM, ENSG00000234690, MSH2, FOXN2, LOC105374593, SNORA75, CHAC2, ERLEC1, ENSG00000115239, PSME4, SPTBN1, CCDC88A, ACTG1P22, VRK2, AC068193.1, ENSG00000271657, AC093159.1, MDH1, WDPCP, UGP2,
ENSG00000289943, PELI1, ACTR2, ENSG00000273763, RN7SL635P, LINC01628, LOC101927661, LINC01829, GFPT1, SNRNP27, LINC01816, SNRPG, TIMCC, AC022201.2, TEX261, ENSG00000258881, ZNF638, RAB11FIP5, AC010913.1, PRADC1, CCT7, ALMS1, ENSG00000285068, DGUOK, DGUOK-AS1,
TET3, DCTN1, RTKN, MOGS, AC005041.5, MRPL53, TTC31, CCDC142, LOXL3, DOK1, LOC102724482, LINC01291, MRPL19, GCFC2, AC005034.6, ENSG00000182814, KCMF1, ENSG00000290085, TGOLN2, ENSG00000290110, VAMP8, VAMP5, ENSG00000232504, CD8A, MIR4780,
IGKV2-23, IGKV2-26, IGKV2D-40, IGKV2D-26, ENSG00000254345, LSP1P4, CYP4F32P, FAM95A, TEKT4, AC008268.1, ANKRD36C, TMEM127, CIAO1, AC021188.1, NCAPH, NEURL3, ARID5A, CNNM4, ENSG00000270748, ANKRD36, ZAP70, UNC50, COA5, AC079447.1, C2orf15,
CHST10, RPL31, AC016738.1, UXS1, WASF1P1, LIMS1, GCC2-AS1, BUB1, LOC105373554, MIR4435-2HG, TMEM87B, AC093675.1, ZC3H8, IL1RN, PAX8-AS1, PAX8, ENSG00000234997, LINC01191, DPP10, DPP10-AS1, INSIG2, MARCO, TMEM37, CFAP221, LINC01101,
RNU4ATAC, ENSG00000265451, AC023347.1, ENSG00000290113, ERCC3, AC068282.1, AC010976.1, IWS1, WDR33, POLR2D, AMMECR1L, AC012306.2, ENSG00000232101, LINC02572, ENSG00000286957, POTEF, MED15P9, ENSG00000234398, PTPN18, Metazoa_SRP, ENSG00000225448, POTEE, ENSG00000285819, UBXN4, MANEALP1

Transcription factor: MNT (MAX network transcriptional repressor)
